TEC (tec protein tyrosine kinase)
Homo sapiens, KEA3, Cheng.PPI library

Content: binding partners compiled by Cheng and colleagues

Interacting proteins (40):
- ARHGEF12 (Rho guanine nucleotide exchange factor 12)
- ASAP1 (ArfGAP with SH3 domain, ankyrin repeat and PH domain 1)
- BMX (BMX non-receptor tyrosine kinase)
- BTK (Bruton tyrosine kinase)
- DOK1 (docking protein 1)
- ERBB2 (erb-b2 receptor tyrosine kinase 2)
- FASLG (Fas ligand)
- GNA12 (G protein subunit alpha 12)
- IKBKG (inhibitor of nuclear factor kappa B kinase regulatory subunit gamma)
- JAK1 (Janus kinase 1)
- JAK2 (Janus kinase 2)
- KIT (KIT proto-oncogene, receptor tyrosine kinase)
- LYN (LYN proto-oncogene, Src family tyrosine kinase)
- MED28 (mediator complex subunit 28)
- PIK3R1 (phosphoinositide-3-kinase regulatory subunit 1)
- PIK3R2 (phosphoinositide-3-kinase regulatory subunit 2)
- PIK3R3 (phosphoinositide-3-kinase regulatory subunit 3)
- PIP4K2A (phosphatidylinositol-5-phosphate 4-kinase type 2 alpha)
- PIP5K1A (phosphatidylinositol-4-phosphate 5-kinase type 1 alpha)
- PLCG1 (phospholipase C gamma 1)
- PLCG2 (phospholipase C gamma 2)
- PLK4 (polo like kinase 4)
- PRLR (prolactin receptor)
- PTPN12 (protein tyrosine phosphatase non-receptor type 12)
- PTPN18 (protein tyrosine phosphatase non-receptor type 18)
- PTPN21 (protein tyrosine phosphatase non-receptor type 21)
- PTPRB (protein tyrosine phosphatase receptor type B)
- PTPRC (protein tyrosine phosphatase receptor type C)
- PTPRG (protein tyrosine phosphatase receptor type G)
- PTPRJ (protein tyrosine phosphatase receptor type J)
- PTPRK (protein tyrosine phosphatase receptor type K)
- PTPRO (protein tyrosine phosphatase receptor type O)
- RAC1 (Rac family small GTPase 1)
- RHOA (ras homolog family member A)
- SHC1 (SHC adaptor protein 1)
- SOCS1 (suppressor of cytokine signaling 1)
- STAP1 (signal transducing adaptor family member 1)
- TP53 (tumor protein p53)
- VAV1 (vav guanine nucleotide exchange factor 1)
- WAS (WASP actin nucleation promoting factor)
